GO term: acetylcholine receptor binding
Species: Caenorhabditis elegans
Database: Gene Ontology annotations
Description: Binding to an acetylcholine receptor.
Identifier: GO:0033130
Parent terms: is a signaling receptor binding
Aspect: molecular function
Evidence codes: IBA biological aspect of ancestor; IEA electronic annotation

Genes annotated directly (1):
- rpy-1 (43 kDa receptor-associated protein of the synapse homolog): enables, IEA; IBA
